Organism: Rattus norvegicus
Source: miEAA, KEGG mature

microRNAs (1):
rno-miR-1-3p

microRNA set: Pentose phosphate pathway
